PEG3 (paternally expressed 3)
Homo sapiens, ChEA3 tissue library, breast

Content: genes co-expressed with the factor in samples of this tissue

Co-expressed genes (300):
ZIM2, OR7E11P, EMSY, FGFR1, CTTNBP2, CDSN, RSF1, KAT6A, PPFIA1, TMEM121B, XPO7, ASH2L, CRMP1, ACER3, RP11-555K2.1, RBM24, PAK1, KCNQ3, PLAAT5, SEPTIN3, HRCT1, SPATA46, LETM2, CPLX2, APLP1,
GRIA3, RPS20P22, NEURL1B, MED23, NSD3, CLSTN2, BEX1, RGS7, ALG8, NEUROD4, TACC1P1, TPCN2, AC006115.6, RP11-294C11.7, PDZD4, CCND1, THAP12, DCAF10, TULP4, AFF3, NOVA1, LGR5, HNRNPA1P57, KLHL38, NDUFB11P1,
SYCP2, RP11-374M1.11, CHRNB2, ADGRL1, AC000041.10, LRRC14B, ZNF703, RP11-301M17.2, HRH3, CBLN1, SLC4A8, DDX11, GSTM1, AARD, RAB11FIP4, DMRT3, TMEM108, SYNE2, ATP1B1, GAB1, RP11-379I19.2, EN1, INSM1, PCDHA10, RAPGEFL1,
ETNK2, HORMAD1, NFIB, UNC13A, DDHD2, LRRC10B, TAF13P2, CNTNAP2, BANF1P2, BNIP3P27, MAGI3, NFIX, RP11-338O1.3, HBS1L, RP11-429G17.2, MED12, GABRD, CELSR3, ZNF827, AFDN, KCNIP1, PLPPR3, SERTAD4, DPP3P2, NCAN,
ENPP7P11, SMARCD3, RP11-358D17.1, MUC5B, STAC2, RP11-216F5.1, CASP8AP2, C1orf226, SUSD4, EXPH5, BRD10, PLEKHA6, NBPF14, BX842568.2, RP11-513D4.3, AF186192.5, DRD2, EHMT2, TCEAL2, BOD1L1, RAB6A, ABCC8, SMARCC1, THRSP, PI4KA,
TFCP2L1, MEMO1P5, PPME1, SMARCA2, ZC2HC1A, ANKHD1, SFT2D2, HEY2, KIAA1217, CCHCR1, ASH1L, SHROOM3, CLNS1A, TBX3, ANKRD13D, PIANP, ZNF251, MAMLD1, ZNF292, TMEM176A, ARHGEF6, CPSF1, UNC5A, ANKRD17, KIF12,
NUB1, SMIM17, IFT172, ETV6, BARX1, SRRM1, C1orf198, MPDZ, TBX19, POLE, UCP2, DIRAS1, TPR, SERPINE4P, CTAGE6, TTC6, AC013286.1, EXTL1, PLPP5, SYN1, GPATCH8, HOOK3, AP000563.2, PTPRN2, GRK2,
SEPTIN5, KIF3A, CENPF, ZNF521, TTC3, RPL5P32, MAP3K6, FBXO32, TM4SF18, IRF2BP2, EFHD1, CAMK1D, SERPINA5, MEX3A, RERG, RAB36, OSBPL1A, NRIP3, TTYH1, PRRC2C, TRPS1, LPP, GABRE, LZTR1, C6orf141,
RP11-1396O13.1, NDUFV1, RP11-627K11.3, SOX4, POLD3, MTCL2, NKTR, PCLO, RP11-521A24.1, MAST2, AAMDC, AC016909.2, ZNF711, TMEM181, OR7E47P, LRRCC1, YBX2, AHI1, MAGEL2, ENHO, CSPP1, KALRN, COL22A1, MAPK15, DGAT1,
RHPN2, CTC-459F4.8, SPEN, ANKRD36, PTPRF, RP11-575N15.1, GCC2, LDLRAD3, BOC, EPB41L2, CSNK1G2P1, HGS, SFMBT2, OR2AO1P, PLPBP, PHF21B, SLC1A4, GOLGB1, NBPF19, ARHGAP33, DDX51, RP11-1277A3.2, HCN3, AZGP1, AC240274.1,
MFSD6L, RP11-160N1.11, ZNF577, CTD-3030D20.1, ARID4B, DMAP1, NRBP2, RP11-294C11.11, KANK1, BRD4, ATF7IP, LINGO1, CNTFR, ARHGEF10L, PKD1P6, RB1CC1, HDAC6, CES5AP1, AGAP6, ZNF384, FAM220CP, ESPL1, EDN2, CEP295, COL2A1,
GRB10, ZNF264, TDRD12, ATF6B, NR3C2, RSPH3, KANSL3, NMNAT3, SLC12A1, KDM5A, ATP13A1, MT-ND4L, SAMD4B, TMPRSS3, TCF7L2, TOP3B, STK36, PNISR, ATRX, R3HDM2, STAT3, CLMN, TMEM86B, NKAIN1, HAUS7
